microRNA set: negative regulation of megakaryocyte differentiation (GO:0045653)
Species: Homo sapiens
Database: miEAA, GO Annotations indirect mature

microRNAs (124):
hsa-let-7a-5p, hsa-miR-100-5p, hsa-miR-103a-3p, hsa-miR-105-5p, hsa-miR-106a-5p, hsa-miR-107, hsa-miR-1224-5p, hsa-miR-1226-3p, hsa-miR-1228-5p, hsa-miR-1229-3p, hsa-miR-129-5p, hsa-miR-1291, hsa-miR-1304-5p, hsa-miR-142-3p, hsa-miR-150-3p, hsa-miR-150-5p, hsa-miR-155-5p, hsa-miR-15a-5p, hsa-miR-16-5p, hsa-miR-17-5p, hsa-miR-181b-5p, hsa-miR-18b-3p, hsa-miR-192-5p, hsa-miR-193b-3p, hsa-miR-195-5p,
hsa-miR-196a-5p, hsa-miR-198, hsa-miR-19a-3p, hsa-miR-19b-3p, hsa-miR-200a-3p, hsa-miR-200b-3p, hsa-miR-200c-3p, hsa-miR-203b-5p, hsa-miR-204-5p, hsa-miR-215-5p, hsa-miR-222-3p, hsa-miR-23b-3p, hsa-miR-26a-5p, hsa-miR-26b-5p, hsa-miR-30a-5p, hsa-miR-3122, hsa-miR-3135a, hsa-miR-3150b-3p, hsa-miR-320a-3p, hsa-miR-325, hsa-miR-328-3p, hsa-miR-331-3p, hsa-miR-335-5p, hsa-miR-345-3p, hsa-miR-34a-5p,
hsa-miR-34b-5p, hsa-miR-34c-5p, hsa-miR-3646, hsa-miR-3662, hsa-miR-378a-5p, hsa-miR-380-5p, hsa-miR-3913-5p, hsa-miR-3914, hsa-miR-3915, hsa-miR-421, hsa-miR-423-3p, hsa-miR-424-5p, hsa-miR-425-3p, hsa-miR-429, hsa-miR-4294, hsa-miR-450a-1-3p, hsa-miR-450b-3p, hsa-miR-4512, hsa-miR-4663, hsa-miR-4689, hsa-miR-4708-5p, hsa-miR-4713-3p, hsa-miR-4728-3p, hsa-miR-4747-5p, hsa-miR-4784,
hsa-miR-4796-3p, hsa-miR-484, hsa-miR-503-5p, hsa-miR-505-3p, hsa-miR-5089-5p, hsa-miR-5196-5p, hsa-miR-548ac, hsa-miR-548ae-3p, hsa-miR-548ah-3p, hsa-miR-548aj-3p, hsa-miR-548am-3p, hsa-miR-548aq-3p, hsa-miR-548bb-3p, hsa-miR-548d-3p, hsa-miR-548h-3p, hsa-miR-548j-3p, hsa-miR-548x-3p, hsa-miR-548z, hsa-miR-563, hsa-miR-574-3p, hsa-miR-589-5p, hsa-miR-598-3p, hsa-miR-6075, hsa-miR-615-3p, hsa-miR-628-3p,
hsa-miR-638, hsa-miR-6513-5p, hsa-miR-652-3p, hsa-miR-659-3p, hsa-miR-6718-5p, hsa-miR-6728-5p, hsa-miR-6775-3p, hsa-miR-6858-5p, hsa-miR-6895-3p, hsa-miR-7160-5p, hsa-miR-769-3p, hsa-miR-769-5p, hsa-miR-7976, hsa-miR-8055, hsa-miR-8077, hsa-miR-874-3p, hsa-miR-877-3p, hsa-miR-887-5p, hsa-miR-9-5p, hsa-miR-92a-3p, hsa-miR-92b-3p, hsa-miR-93-5p, hsa-miR-935, hsa-miR-98-5p
